Organism: Homo sapiens
Source: miEAA, NPInter mature

microRNAs (28):
- hsa-miR-202-3p
- hsa-miR-764
- hsa-miR-9-3p
- hsa-miR-362-3p
- hsa-miR-30a-3p
- hsa-miR-1253
- hsa-miR-374a-3p
- hsa-miR-1205
- hsa-miR-589-3p
- hsa-miR-544a
- hsa-miR-1324
- hsa-miR-141-3p
- hsa-miR-30d-3p
- hsa-miR-532-3p
- hsa-miR-501-3p
- hsa-miR-499a-3p
- hsa-miR-30c-1-3p
- hsa-miR-1910-5p
- hsa-miR-30e-3p
- hsa-miR-337-3p
- hsa-miR-4299
- hsa-miR-30b-3p
- hsa-miR-132-3p
- hsa-miR-550a-5p
- hsa-miR-641
- hsa-miR-500b-5p
- hsa-miR-600
- hsa-miR-877-3p

microRNA set: SLC38A4
